Organism: Rattus norvegicus
Source: Rat Genome Database disease ontology annotations
Evidence codes: ISO sequence orthology

Genes annotated directly (1):
- Ercc8 (ERCC excision repair 8, CSA ubiquitin ligase complex subunit): ISO from OMIM; ISO from ClinVar PMID:14661080

Disease: UV-Sensitive Syndrome 2
Identifier: DOID:9000316
Synonyms: UVSS2
Parent terms: is a UV-sensitive syndrome
